Organism: Sus scrofa
Source: Gene Ontology annotations
Aspect: biological process
Evidence codes: IEA electronic annotation

Genes annotated directly (3):
- C1QL3 (complement C1q like 3): involved in, IEA
- NRXN3 (neurexin 3): involved in, IEA
- C1QL2 (complement C1q like 2): involved in, IEA

Further genes annotated to more specific terms (2):
NRXN1, A0A287A4G3

GO term: postsynaptic density assembly
The aggregation, arrangement and bonding together of a set of components to form a postsynaptic density, a region that lies adjacent to the cytoplasmic face of the postsynaptic membrane at excitatory synapse.
Identifier: GO:0097107
Synonyms: post synaptic density assembly; post-synaptic density assembly; PSD assembly
Parent terms: is a postsynaptic density organization; is a postsynaptic specialization assembly; part of excitatory synapse assembly
Child terms with annotated genes: gephyrin clustering involved in postsynaptic density assembly (3)
